peptidase inhibitor activity
Aspergillus nidulans FGSC A4, Gene Ontology annotations

Binds to and stops, prevents or reduces the activity of a peptidase, any enzyme that catalyzes the hydrolysis peptide bonds.

Identifier: GO:0030414
Parent terms: is a enzyme inhibitor activity; is a peptidase regulator activity
Child terms with annotated genes: endopeptidase inhibitor activity (2)
Aspect: molecular function
Evidence codes: IBA biological aspect of ancestor

Genes annotated directly (1):
- ANIA_08404 (YbhB/YbcL family Raf kinase inhibitor-like protein): enables, IBA

Further genes annotated to more specific terms (2):
- ANIA_05125 (uncharacterized protein)
- ANIA_06337 (uncharacterized protein)
